# GO0005044 scavenger receptor activity

Organism: Homo sapiens
Source: miEAA, miRWalk GO mature

microRNAs (20):
hsa-miR-296-3p, hsa-miR-7-5p, hsa-miR-124-3p, hsa-miR-181a-5p, hsa-miR-9-5p, hsa-miR-548q, hsa-miR-671-5p, hsa-miR-744-5p, hsa-miR-335-5p, hsa-miR-26b-3p, hsa-miR-26b-5p, hsa-miR-197-3p, hsa-miR-92a-3p, hsa-miR-222-3p, hsa-miR-590-5p, hsa-miR-615-3p, hsa-miR-192-5p, hsa-miR-1260b, hsa-miR-1-3p, hsa-miR-596
